# Hallopeau-Siemens Disease

Organism: Homo sapiens
Source: DisGeNET, all sources
Class: Disease or Syndrome

Score 0.3 or more (2):
COL7A1, MMP1

Score 0.1 to 0.3 (1):
GRIP1

Score below 0.1, mostly text-mined (48):
CD44, DCN, ATN1, MMP7, THBS1, TP53, MSC, ACTB, JAG1, AKT1, APOB, BMP1, BMP4, CAT, CD68, CDKN2A, COCH, HBEGF, EGF, FCGRT, FN1, HMGB1, IGFBP3, IL1A, ITGB1,
SMAD3, MMP3, MMP13, PIK3CA, PIK3CB, PIK3CD, PIK3CG, PLK1, UPF1, TAGLN, TGFB1, TGM2, CRISP2, VEGFA, XPC, KLF4, POSTN, SLCO1B3, SPZ1, PRSS55, ABCB5, SERPINA13P, MIR145

UMLS: C0079474
